microRNA set: neuron projection organization (GO:0106027)
Species: Homo sapiens
Database: miEAA, GO Annotations indirect mature

microRNAs (68):
hsa-miR-155-5p hsa-miR-501-5p hsa-miR-346 hsa-miR-15a-5p hsa-miR-1297 hsa-miR-374b-5p hsa-miR-4465 hsa-miR-1910-5p hsa-miR-5011-5p hsa-miR-27a-3p hsa-miR-199a-5p hsa-miR-3606-3p hsa-miR-182-5p hsa-miR-29a-3p hsa-miR-96-5p hsa-miR-744-5p hsa-let-7f-1-3p hsa-miR-369-3p hsa-miR-8485 hsa-miR-16-5p hsa-miR-769-5p hsa-miR-4643 hsa-miR-1246 hsa-miR-513a-3p hsa-miR-548c-3p
hsa-miR-195-5p hsa-miR-513c-3p hsa-miR-26a-1-3p hsa-miR-374a-5p hsa-miR-99b-3p hsa-miR-98-3p hsa-miR-92a-3p hsa-miR-377-3p hsa-miR-4789-5p hsa-miR-1185-1-3p hsa-miR-5697 hsa-miR-410-3p hsa-miR-616-5p hsa-miR-203a-3p hsa-miR-29a-5p hsa-miR-33a-3p hsa-miR-1185-2-3p hsa-miR-190a-3p hsa-miR-129-1-3p hsa-miR-8064 hsa-miR-183-5p hsa-miR-15b-5p hsa-miR-3065-3p hsa-miR-877-3p hsa-miR-409-3p
hsa-miR-9-5p hsa-miR-5692b hsa-let-7f-2-3p hsa-miR-26b-5p hsa-miR-942-5p hsa-miR-1277-5p hsa-let-7a-3p hsa-miR-6083 hsa-miR-383-3p hsa-miR-5692c hsa-miR-29b-3p hsa-miR-6787-3p hsa-miR-425-5p hsa-miR-409-5p hsa-miR-224-5p hsa-miR-5683 hsa-let-7b-3p hsa-miR-26a-5p
